GOMF_GLUTAMINASE_ACTIVITY
Homo sapiens, MSigDB 2026.2.Hs, GO molecular function

glutaminase activity

Exact source: GO:0004359

Members (6):
ASNS, CAD, GLS, GLS2, NADSYN1, QRSL1
